# rora

Organism: Homo sapiens
Source: Harmonizome dataset GeneRIF Biological Term Annotations
Set type: biological term
Association: gene-biological term associations from literature-supported statements describing functions of genes
Measurement: association by literature curation

RAR-related orphan receptor A. The protein encoded by this gene is a member of the NR1 subfamily of nuclear hormone receptors. It can bind as a monomer or as a homodimer to hormone response elements upstream of several genes to enhance the expression of those genes. The encoded protein has been shown to interact with NM23-2, a nucleoside diphosphate kinase involved in organogenesis and differentiation, as well as with NM23-1, the product of a tumor metastasis suppressor candidate gene. Also, it has been shown to aid in the transcriptional regulation of some genes involved in circadian rhythm. Four transcript variants encoding different isoforms have been described for this gene. [provided by RefSeq, Feb 2014] (NCBI Entrez Gene Database, 6095)

Genes (8):
- TIMELESS (timeless circadian regulator)
- NPSR1 (neuropeptide S receptor 1)
- NR1D1 (nuclear receptor subfamily 1 group D member 1)
- ROBO1 (roundabout guidance receptor 1)
- NPAS2 (neuronal PAS domain protein 2)
- RORA (RAR related orphan receptor A)
- CLOCK (clock circadian regulator)
- MTNR1B (melatonin receptor 1B)
